# radial spoke head 3

Organism: Mus musculus
Source: Gene Ontology annotations
Aspect: cellular component
Evidence codes: IDA direct assay

The portion of the radial spoke 3 that is orthogonal to the elongated stalk and which projects towards the central pair of microtubules within the ciliary axoneme.

Genes annotated directly (4):
- Rsph1 (radial spoke head 1 homolog (Chlamydomonas)): part of, IDA PMID:34871179
- Rsph3b (radial spoke 3B homolog (Chlamydomonas)): part of, IDA PMID:34871179
- Rsph4a (radial spoke head 4 homolog A (Chlamydomonas)): part of, IDA PMID:32203505; IDA PMID:34871179
- Rsph9 (radial spoke head 9 homolog (Chlamydomonas)): part of, IDA PMID:34871179

Identifier: GO:0120338
Synonyms: radial spokehead 3
Parent terms: is a radial spoke head; part of radial spoke 3
